Gene list: cardiac muscle cell differentiation
Species: Homo sapiens
Database: Harmonizome dataset GO Biological Process Annotations 2025
Description: The process in which a cardiac muscle precursor cell acquires specialized features of a cardiac muscle cell. Cardiac muscle cells are striated muscle cells that are responsible for heart contraction. (Gene Ontology, GO_0055007)
Link: http://amigo.geneontology.org/amigo/term/GO:0055007
Set type: biological process
Association: gene-biological process associations from curated gene annotations
Measurement: association by literature curation

Genes (28):
ASB2, AKAP13, MYH6, ALPK3, LOC102724428, TTR, GREM1, CXADR, TCAP, SHOX2, IRX3, MESP1, LRRC10, VEGFA, SIRT6, ACVR1, MYH11, BMP2, MEF2C, NRG1, NKX2-5, CBY1, WT1, WNT3A, MYOCD,
KDM6B, ALPK2, SLC8A1
